nitrogen compound transport
Homo sapiens, Harmonizome dataset GO Biological Process Annotations 2025

The directed movement of nitrogen-containing compounds into, out of or within a cell, or between cells, by means of some agent such as a transporter or pore. (Gene Ontology, GO_0071705)

Link: http://amigo.geneontology.org/amigo/term/GO:0071705
Set type: biological process
Association: gene-biological process associations from curated gene annotations
Measurement: association by literature curation

Genes (173):
SCARB2, LRRC8D, SLC29A2, MYH9, ATP11B, SNX7, SLC52A2, SNX18, SLC44A1, SCAMP4, SLC36A2, SLC6A6, SNX4, SLC19A2, TSPO2, SLC17A3, ABCC1, SLC22A4, SLC38A9, RHCG, SLC6A17, SLC18A2, SLC25A13, RHAG, CMTM6,
NDC1, RCN3, ABCC4, SLC6A12, SCAMP5, SLC6A4, PPT1, HBB, SLC38A3, PRICKLE1, SLC18A1, CHMP1A, SLC38A5, SLC48A1, SLC11A1, SLC22A13, CD320, SCAMP1, SLC2A9, SLC52A1, KIF3A, SLC22A1, HSP90B1, SLC1A6, SLC36A4,
SLC38A6, SLC1A4, RD3, CDC50B, SLC36A1, HCN2, RHD, RHBG, SLC25A22, SLC23A1, HBA1, SLC15A2, RNF103-CHMP3, SLC44A5, SLC15A3, SLC35F3, SLC43A2, CBLIF, SLC22A3, SLC38A2, RAB7A, SLC16A10, SLC6A7, CHMP2B, LRRC8B,
SLC5A8, SLC7A1, CALCRL, SLC6A3, SLC25A12, KCNK2, DENND10, SLC7A2, EDN1, TCN2, RAB38, TCN1, SEC14L1, TOM1, CEP290, CERT1, ARRDC1, AMN, SLC6A15, SLC6A13, BEST1, ARRDC3, SLC12A2, SLC52A3, SLC25A29,
SLC38A7, CHMP1B, ABCD4, AQP9, SLC5A7, SLC1A5, SLC36A3, PICK1, SLC38A1, SLC3A2, VPS33B, FLVCR2, SLC29A4, SLC44A2, GJA1, SLC32A1, SLC6A2, SCAMP3, SLC22A5, FLVCR1, RAMP1, LRP1B, CHMP2A, SLC6A8, MIA3,
GIPC1, HIKESHI, RAMP3, SLC9A4, KCNK1, TXNIP, AQP8, ARRDC4, CUBN, SLC25A44, LMAN2L, SLC7A6, ABCB6, LRRC8A, RHCE, CDC50A, SLC17A1, SNX30, SLC44A4, SLC7A8, SLC6A9, MINDY4, VAMP2, SLC19A3, ZG16,
SLC7A5, ARL6IP5, REPS1, SCAMP2, CENPF, LRP2, LRRC8C, SLC6A14, RUFY1, TARP, SLC29A3, RAMP2, ARRDC2, SLC22A2, SLC25A18, SLC15A4, LRRC8E, SLC6A20, ABCG2, ABCC2, ARRDC5, SLC22A12, SLC29A1
